Organism: Rattus norvegicus
Source: miRDB v6.0
Method: targets predicted by MirTarget, scored from 50 to 100; a score above 80 is most likely real

Predicted targets, score 80 to 90 (21):
Slain2, Tprg1l, Septin7, Creg1, Cnih1, Nr4a3, Clip2, Ube2r2, Lhx6, Slc17a4, Msl3, Epc1, Fyco1, Gclc, Sspn, Slc39a13, Ctns, Ttpal, Lrrfip2, Nab1, Tmem232

Predicted targets, score 90 to 100 (10):
- Ubn1 (ubinuclein 1)
- Sec22a (SEC22 homolog A, vesicle trafficking protein)
- Usp31 (ubiquitin specific peptidase 31)
- Evi2b (ecotropic viral integration site 2B)
- Meox2 (mesenchyme homeobox 2)
- Slc25a21 (solute carrier family 25 member 21)
- Sesn3 (sestrin 3)
- Abhd13 (abhydrolase domain containing 13)
- Cad (carbamoyl-phosphate synthetase 2, aspartate transcarbamylase, and dihydroorotase)
- Myo9b (myosin IXb)

microRNA: rno-miR-3064-5p
